# THYN1 (thymocyte nuclear protein 1)

Organism: Homo sapiens
Source: ChEA3 tissue library, circulatory
Content: genes co-expressed with the factor in samples of this tissue

Co-expressed genes (300):
MRPL51, CZIB, MRPL16, MDP1, PSMA2, ATP23, SARNP, LAMTOR4, SUPT4H1, MRPL13, HINT1, COX4I1, TRMT112, ACBD6, PSMB1, PSMD7, FAM32A, RPL26L1, AKR1A1, HAUS1, PSMD4, MRPS9, RTCB, APTX, SSBP1,
ATP5PO, SNAPIN, CHCHD1, NFU1, RPL41, UFC1, FASTKD3, DIABLO, VDAC3, TRMO, SVBP, PARK7, ATP5PB, RPL17, POLR2G, COA3, MRPL39, FAHD2A, TPRKB, RPS18, RTF2, FUNDC1, PSMB3, POLR2F, ZCCHC17,
RPS20, MRPL21, BNIP1, RPL7, SNRNP25, PSMB5, SDF2, ROMO1, BRK1, WDR53, LSM2, UXT, SNRPB2, TMEM53, NDUFS2, NEDD8, UROD, MRPS18B, NHP2, SRI, PSMA5, PYM1, GGCT, NAA38, EOLA1,
POLR2I, NDUFS5, BLOC1S1, TMEM106C, MRPL24, TOMM6, PPP1R7, PSME3IP1, MCRS1, NDUFB10, GHITM, PHPT1, KIF9, PMS2P1, MAD2L1BP, MNAT1, MRPL14, DDX47, MRPS18A, NDUFA8, ATP5MG, CENPS, RPS27A, POP5, COX14,
PSMA7, SOD1, PSMA6, CIAPIN1, UQCRQ, RANGRF, DNAAF4, TFB1M, FASTKD5, PHKG2, IFT52, FAU, BEX3, GPN3, MRPS7, POLR2H, IFTAP, TRAPPC2L, NDUFB3, MRPL27, TRAPPC3, PSMC4, MRPL11, MRPL47, CDC26,
TRMT61B, CCDC167, RPL35, SLC25A5, APEX1, DYNLT2B, ACAT2, LIPT1, RPS11, HACL1, MRPL53, RPL11, MRPL40, UQCC2, TIMM10, CHMP2A, ATP5MC2, GPN1, RFC4, RPL30, PSMB6, HIKESHI, DNAJC8, WDR83OS, BTF3L4P2,
CUTC, HAUS7, PSMB4, LSM1, SNRPC, TSFM, BEX5, PCMT1, MKKS, RTRAF, COX6C, TEX30, ING4, PHF5A, COX6B1, ACTL6A, DYRK4, WDR70, NUDT2, ZHX1-C8orf76, SAMM50, ATP5F1C, BACC1, MYL12B, RBM4,
TXNDC12, NSMCE1, DTD1, NUDT5, PEBP1, S100A13, CINP, EIF2B3, SNRPE, NMRAL1, CNPY3, ERP29, CFAP20, ANAPC11, MKS1, CDC123, HSBP1, TMEM126A, ZC3HC1, RPS20P35, RPP40, RTN4IP1, FMC1, AAAS, RPS13,
MRPS15, R3HCC1, EIF4E2, JAGN1, THOC7, RAE1, DYNLL1, RP11-108M9.5, TIMM13, RPL18, DRG1, EIF3K, EEF1E1, SNRPF, ELP4, RPS12, BSCL2, IK, UQCRH, RNF181, DUS2, CPSF3, STX8, SNRNP35, IDNK,
ALG5, LDHB, RACK1, RPS10, RPS19, ATRAID, LCMT1, PRDX1, COPS4, RPLP1P6, TAF9, MRPL55, MRPL45, RAB38, RPL27, PPP1CA, PMS2P4, DCPS, RPL12, ERAL1, RP13-512J5.1, CEP15, RPL26, TRMT10C, TXNDC17,
SYNJ2BP-COX16, VMA22, NUP37, RNF7, ERCC3, PDZD11, INTS12, EEF1D, PSMB7, COIL, KANSL2, SIVA1, ARL3, KPNA2, CENPS-CORT, C14orf119, PIF1, NDUFA11, METTL17, SFXN4, AUP1, UBE2T, TMA7, RBMX2, DGUOK,
KRTCAP2, TRIAP1, PSMB10, HYLS1, RPS5, PSMD10, RPS4X, PCBD1, PSMC1, SLC5A6, CIAO2B, NDUFB8, CLNS1A, NDUFC2, PIN4, ATP5F1E, ATP5MJ, TALDO1, SNRPD2, PFDN4, PPT1, PSMA4, DDX19B, CFAP298, PSMG2
